# protein localization to membrane

Organism: Saccharomyces cerevisiae S288C
Source: Gene Ontology annotations
Aspect: biological process
Evidence codes: IBA biological aspect of ancestor; IMP mutant phenotype

A process in which a protein is transported to, or maintained in, a specific location in a membrane.

Genes annotated directly (1):
- YPT35 (Ypt35p): involved in, IMP PMID:30018089

Genes annotated directly: involved in, IBA (4):
TMN3, EMP70, NMT1, TMN2

Further genes annotated to more specific terms (56):
- ARF1 (Arf family GTPase ARF1)
- ARL1 (Arf family GTPase ARL1)
- ARL3 (Arf family GTPase ARL3)
- AST1 (Ast1p)
- CCZ1 (Ccz1p)
- CDC48 (AAA family ATPase CDC48)
- COF1 (cofilin)
- CSR1 (Csr1p)
- EAF1 (Eaf1p)
- EFR3 (Efr3p)
- ENT4 (Ent4p)
- FHN1 (Fhn1p)
- GCS1 (GTPase-activating protein GCS1)
- GTR1 (Rag GTPase GTR1)
- GTR2 (Gtr2p)
- HFL1 (Hfl1p)
- ICE2 (Ice2p)
- IMH1 (Imh1p)
- IST1 (Ist1p)
- IST2 (Ist2p)
- MAY24 (May24p)
- MMS2 (E2 ubiquitin-conjugating protein MMS2)
- MON1 (guanine nucleotide exchange factor MON1)
- NCE102 (Nce102p)
- NPL4 (nuclear protein localization protein 4)
- NUP100 (FG-nucleoporin NUP100)
- NUP145 (nucleocytoplasmic transporter NUP145)
- NUP157 (Nup157p)
- NUP170 (Nup170p)
- NUP2 (nucleoporin NUP2)
- NUP57 (FG-nucleoporin NUP57)
- OPY2 (Opy2p)
- PDR17 (phosphatidylinositol transporter)
- PEX19 (Pex19p)
- PEX3 (Pex3p)
- RCR1 (Rcr1p)
- SEC14 (phosphatidylinositol/phosphatidylcholine transfer protein SEC14)
- SEC18 (AAA family ATPase SEC18)
- SFH5 (Sfh5p)
- SLM1 (phosphatidylinositol 4,5-bisphosphate-binding protein)
- SLM2 (phosphatidylinositol 4,5-bisphosphate-binding protein)
- SPO71 (Spo71p)
- SSO1 (syntaxin)
- SSO2 (syntaxin)
- SYS1 (Sys1p)
- TIM10 (protein transporter TIM10)
- TIM9 (protein transporter TIM9)
- TSC11 (TORC2 complex subunit TSC11)
- UBC13 (E2 ubiquitin-conjugating protein UBC13)
- VAC14 (Vac14p)
- VAC7 (Vac7p)
- VAC8 (protein anchor VAC8)
- VPH1 (H(+)-transporting V0 sector ATPase subunit a)
- VPS35 (retromer subunit VPS35)
- VPS74 (Vps74p)
- YPP1 (Ypp1p)

Identifier: GO:0072657
Synonyms: protein localisation in membrane; protein localization in membrane
Parent terms: is a intracellular protein localization; is a localization within membrane
Child terms with annotated genes: protein localization to nuclear inner membrane (8); protein import into peroxisome membrane (2); maintenance of protein location in membrane (2); protein localization to plasma membrane (29); protein localization to prospore membrane (1); protein localization to membrane raft (3); protein localization to Golgi membrane (1); protein localization to vacuolar membrane (10); beta barrel protein insertion into mitochondrial outer membrane (2)
